Organism: Rattus norvegicus
Source: Reactome, Enrichment Map gene sets
Note: members projected from human orthologs

Genes (2):
- Alox5 (arachidonate 5-lipoxygenase)
- Alox12 (arachidonate 12-lipoxygenase, 12S type)

Pathway: Biosynthesis of DPAn-3-derived maresins
Identifier: 10186965
